GO term: meiotic sister chromatid segregation
Species: Saccharomyces cerevisiae S288C
Database: Gene Ontology annotations
Description: The cell cycle process in which sister chromatids are organized and then physically separated and randomly apportioned to two sets during the second division of the meiotic cell cycle.
Identifier: GO:0045144
Synonyms: meiosis II, chromosome segregation
Parent terms: is a sister chromatid segregation; is a meiotic chromosome segregation; is a chromosome organization involved in meiotic cell cycle; part of meiosis II
Aspect: biological process
Evidence codes: IBA biological aspect of ancestor; IMP mutant phenotype

Genes annotated directly (9):
- SGO1 (Sgo1p): involved in, IMP PMID:14730319; IMP PMID:15062096
- RDH54 (DNA-dependent ATPase RDH54): involved in, IMP PMID:16230461
- KIP3 (tubulin-dependent ATPase KIP3): involved in, IMP PMID:31964755
- IPL1 (aurora kinase): involved in, IMP PMID:17289568; IMP PMID:17371833
- MMS22 (Mms22p): involved in, IMP PMID:18069899
- CSM1 (Csm1p): involved in, IBA
- CIN8 (kinesin motor protein CIN8): involved in, IMP PMID:31964755
- IRC15 (Irc15p): involved in, IMP PMID:18069899
- IML3 (Iml3p): involved in, IMP PMID:15241623
